Organism: Homo sapiens
Source: Probes & Drugs

Targets (12):
- CAWG_05553: cellular pActivity 5.92
- MEN1 (menin 1): biochemical pActivity 4.45
- KMT2A (lysine methyltransferase 2A): biochemical pActivity 4.45
- CYP2C19 (cytochrome P450 family 2 subfamily C member 19): biochemical pActivity 5.1
- HTT (huntingtin): biochemical pActivity 5.15
- ALDH1A1 (aldehyde dehydrogenase 1 family member A1): biochemical pActivity 4.65
- CYP1A2 (cytochrome P450 family 1 subfamily A member 2): biochemical pActivity 6.3
- KDM4E (lysine demethylase 4E): biochemical pActivity 4.6
- LMNA (lamin A/C): biochemical pActivity 5.1
- HPGD (15-hydroxyprostaglandin dehydrogenase): biochemical pActivity 4.8
- CYP2C9 (cytochrome P450 family 2 subfamily C member 9): biochemical pActivity 5.6
- CYP3A4 (cytochrome P450 family 3 subfamily A member 4): biochemical pActivity 4.6

Compound: PD227953
